Niemann-Pick Disease, Type C1
Homo sapiens, Enrichr library DisGeNET

Set type: genes associated with a disease
Resource: https://www.disgenet.org

Genes (12):
- ACAD8 (acyl-CoA dehydrogenase family member 8)
- CYP2B6 (cytochrome P450 family 2 subfamily B member 6)
- FABP3 (fatty acid binding protein 3)
- GPC1 (glypican 1)
- LIPA (lipase A, lysosomal acid type)
- MPRIP (myosin phosphatase Rho interacting protein)
- NPC1 (NPC intracellular cholesterol transporter 1)
- NPC2 (NPC intracellular cholesterol transporter 2)
- RIPK1 (receptor interacting serine/threonine kinase 1)
- RIPK3 (receptor interacting serine/threonine kinase 3)
- SHH (sonic hedgehog signaling molecule)
- SNAP25 (synaptosome associated protein 25)
